Phenotype: homologous chromosome pairing at meiosis
Species: Danio rerio
Database: ZFIN single-gene phenotypes, by affected structure or process
Description: The meiotic cell cycle process where side by side pairing and physical juxtaposition of homologous chromosomes is created during meiotic prophase. Homologous chromosome pairing begins when the chromosome arms begin to pair from the clustered telomeres and ends when synaptonemal complex or linear element assembly is complete.
Identifier: GO:0007129
Parent terms: is a chromosome organization involved in meiotic cell cycle; part of homologous chromosome segregation
Child terms with annotated genes: chiasma assembly (1)
Aspect: biological process

Genes whose perturbation gives this phenotype (1):
- mlh1 (mutL homolog 1, colon cancer, nonpolyposis type 2 (E. coli)): (disrupted) mlh1<hu1919/hu1919> (AB/TL) ZDB-PUB-070210-16
